# RHOF GTPase cycle

Organism: Homo sapiens
Source: Harmonizome dataset Reactome Pathways 2024
Set type: pathway
Association: protein-pathway associations from curated pathways
Measurement: association by literature curation

Genes (42):
AKAP12, BASP1, ARHGAP39, ESYT1, TMPO, SRGAP2, ARHGAP12, MTMR1, SNAP23, SENP1, ARHGAP21, ARHGAP32, VAMP3, SLC4A7, CAPZB, BAIAP2L2, RAB7A, VANGL1, ADD3, SOWAHC, STEAP3, PIK3R2, FARP1, DEPDC1B, DIAPH2,
POTEE, SYDE1, PIK3R1, DIAPH3, LMNB1, TOR1AIP1, ACTN1, MYO9B, ACTB, BAIAP2L1, ARHGAP1, FAM169A, ARHGAP5, MCAM, RHOF, CAV1, DIAPH1

Link: https://reactome.org/PathwayBrowser/#/R-HSA-9035034
